Ndc80 complex
Aspergillus nidulans FGSC A4, Gene Ontology annotations

An essential outer kinetochore complex involved in the attachment of microtubule ends to the chromosomes during mitosis.

Identifier: GO:0031262
Synonyms: Nuf2-Ndc80 complex
Parent terms: is a protein-containing complex; part of outer kinetochore
Aspect: cellular component
Evidence codes: IBA biological aspect of ancestor; IEA electronic annotation; ISS sequence or structural similarity

Genes annotated directly (4):
- ndc80: part of, IBA; IEA; ISS
- nuf2 (kinetochore-associated Ndc80 complex subunit NUF2): part of, IBA; IEA; ISS
- spc24: part of, IBA; ISS
- spc25: part of, IBA; IEA; ISS
